Organism: Saccharomyces cerevisiae S288C
Source: Saccharomyces Genome Database phenotype annotations (part 1 of 2)

Genes whose perturbation gives this phenotype (212):
- YSP3: null, systematic mutation set, synthetic medium lacking inositol and choline, Opi- phenotype; overproduction and excretion of inositol in the absence of inositol and choline PMID:16582425
- ERG7: repressible, systematic mutation set, Opi- phenotype; overproduction and excretion of inositol in the absence of inositol and choline PMID:24558266
- VPS29: null, systematic mutation set, synthetic medium lacking inositol and choline, Opi- phenotype; overproduction and excretion of inositol in the absence of inositol and choline PMID:16582425
- RXT2: null, systematic mutation set, synthetic medium lacking inositol and choline, Opi- phenotype; overproduction and excretion of inositol in the absence of inositol and choline PMID:16582425
- OPI8: null, systematic mutation set, synthetic medium lacking inositol and choline, Opi- phenotype; overproduction and excretion of inositol in the absence of inositol and choline PMID:16582425
- CDS1: repressible, systematic mutation set, Opi- phenotype; overproduction and excretion of inositol in the absence of inositol and choline PMID:24558266
- ARP4: repressible, systematic mutation set, Opi- phenotype; overproduction and excretion of inositol in the absence of inositol and choline PMID:24558266
- STP22: null, systematic mutation set, synthetic medium lacking inositol and choline, Opi- phenotype; overproduction and excretion of inositol in the absence of inositol and choline PMID:16582425
- EAF7: null, classical genetics, synthetic medium lacking inositol and choline, Opi- phenotype; overproduction and excretion of inositol in the absence of inositol and choline PMID:16582425; null, systematic mutation set, synthetic medium lacking inositol and choline, Opi- phenotype; overproduction and excretion of inositol in the absence of inositol and choline PMID:16582425
- UTP7: repressible, systematic mutation set, Opi- phenotype; overproduction and excretion of inositol in the absence of inositol and choline PMID:24558266
- ALG13: repressible, systematic mutation set, Opi- phenotype; overproduction and excretion of inositol in the absence of inositol and choline PMID:24558266
- NOP7: repressible, systematic mutation set, Opi- phenotype; overproduction and excretion of inositol in the absence of inositol and choline PMID:24558266
- PHO23: null, classical genetics, synthetic medium lacking inositol and choline, Opi- phenotype; overproduction and excretion of inositol in the absence of inositol and choline PMID:16582425; null, systematic mutation set, synthetic medium lacking inositol and choline, Opi- phenotype; overproduction and excretion of inositol in the absence of inositol and choline PMID:16582425
- OPI6: null, systematic mutation set, synthetic medium lacking inositol and choline, Opi- phenotype; overproduction and excretion of inositol in the absence of inositol and choline PMID:16582425
- RPT2: repressible, systematic mutation set, Opi- phenotype; overproduction and excretion of inositol in the absence of inositol and choline PMID:24558266
- YHI9: null, systematic mutation set, synthetic medium lacking inositol and choline, Opi- phenotype; overproduction and excretion of inositol in the absence of inositol and choline PMID:16582425
- OST2: repressible, systematic mutation set, Opi- phenotype; overproduction and excretion of inositol in the absence of inositol and choline PMID:24558266
- VPS51: null, systematic mutation set, synthetic medium lacking inositol and choline, Opi- phenotype; overproduction and excretion of inositol in the absence of inositol and choline PMID:16582425
- LAS17: repressible, systematic mutation set, Opi- phenotype; overproduction and excretion of inositol in the absence of inositol and choline PMID:24558266
- VPS28: null, systematic mutation set, synthetic medium lacking inositol and choline, Opi- phenotype; overproduction and excretion of inositol in the absence of inositol and choline PMID:16582425
- TOA1: repressible, systematic mutation set, Opi- phenotype; overproduction and excretion of inositol in the absence of inositol and choline PMID:24558266
- CDC25: repressible, systematic mutation set, Opi- phenotype; overproduction and excretion of inositol in the absence of inositol and choline PMID:24558266
- VAS1: repressible, systematic mutation set, Opi- phenotype; overproduction and excretion of inositol in the absence of inositol and choline PMID:24558266
- FUN26: null, systematic mutation set, synthetic medium lacking inositol and choline, Opi- phenotype; overproduction and excretion of inositol in the absence of inositol and choline PMID:16582425
- RPA190 (DNA-directed RNA polymerase I core subunit RPA190): repressible, systematic mutation set, Opi- phenotype; overproduction and excretion of inositol in the absence of inositol and choline PMID:24558266
- RGP1: null, systematic mutation set, synthetic medium lacking inositol and choline, Opi- phenotype; overproduction and excretion of inositol in the absence of inositol and choline PMID:16582425
- MUD1: null, systematic mutation set, synthetic medium lacking inositol and choline, Opi- phenotype; overproduction and excretion of inositol in the absence of inositol and choline PMID:16582425
- VPS8: null, systematic mutation set, synthetic medium lacking inositol and choline, Opi- phenotype; overproduction and excretion of inositol in the absence of inositol and choline PMID:16582425
- OPI7: null, systematic mutation set, synthetic medium lacking inositol and choline, Opi- phenotype; overproduction and excretion of inositol in the absence of inositol and choline PMID:16582425
- POL30: repressible, systematic mutation set, Opi- phenotype; overproduction and excretion of inositol in the absence of inositol and choline PMID:24558266
- PEP7 (phosphatidylinositol-3-phosphate binding protein): null, systematic mutation set, synthetic medium lacking inositol and choline, Opi- phenotype; overproduction and excretion of inositol in the absence of inositol and choline PMID:16582425
- VPS17 (retromer subunit VPS17): null, systematic mutation set, synthetic medium lacking inositol and choline, Opi- phenotype; overproduction and excretion of inositol in the absence of inositol and choline PMID:16582425
- BSD2: null, systematic mutation set, synthetic medium lacking inositol and choline, Opi- phenotype; overproduction and excretion of inositol in the absence of inositol and choline PMID:16582425
- YBR190W: repressible, systematic mutation set, Opi- phenotype; overproduction and excretion of inositol in the absence of inositol and choline PMID:24558266
- RPD3: null, classical genetics, synthetic medium lacking inositol and choline, Opi- phenotype; overproduction and excretion of inositol in the absence of inositol and choline PMID:16582425; null, systematic mutation set, synthetic medium lacking inositol and choline, Opi- phenotype; overproduction and excretion of inositol in the absence of inositol and choline PMID:16582425
- VPS4: null, systematic mutation set, synthetic medium lacking inositol and choline, Opi- phenotype; overproduction and excretion of inositol in the absence of inositol and choline PMID:16582425
- SRP21: repressible, systematic mutation set, Opi- phenotype; overproduction and excretion of inositol in the absence of inositol and choline PMID:24558266
- RRN5: repressible, systematic mutation set, Opi- phenotype; overproduction and excretion of inositol in the absence of inositol and choline PMID:24558266
- ALG2: repressible, systematic mutation set, Opi- phenotype; overproduction and excretion of inositol in the absence of inositol and choline PMID:24558266
- ITR1 (myo-inositol transporter ITR1): null, systematic mutation set, synthetic medium lacking inositol and choline, Opi- phenotype; overproduction and excretion of inositol in the absence of inositol and choline PMID:16582425
- DBP6 (putative ATP-dependent RNA helicase DBP6): repressible, systematic mutation set, Opi- phenotype; overproduction and excretion of inositol in the absence of inositol and choline PMID:24558266
- VRG4 (GDP-mannose transporter): repressible, systematic mutation set, Opi- phenotype; overproduction and excretion of inositol in the absence of inositol and choline PMID:24558266
- MAK21: repressible, systematic mutation set, Opi- phenotype; overproduction and excretion of inositol in the absence of inositol and choline PMID:24558266
- MOB1: repressible, systematic mutation set, Opi- phenotype; overproduction and excretion of inositol in the absence of inositol and choline PMID:24558266
- CDC19: repressible, systematic mutation set, Opi- phenotype; overproduction and excretion of inositol in the absence of inositol and choline PMID:24558266
- EAF1: null, classical genetics, synthetic medium lacking inositol and choline, Opi- phenotype; overproduction and excretion of inositol in the absence of inositol and choline PMID:16582425; null, systematic mutation set, synthetic medium lacking inositol and choline, Opi- phenotype; overproduction and excretion of inositol in the absence of inositol and choline PMID:16582425
- REA1: repressible, systematic mutation set, Opi- phenotype; overproduction and excretion of inositol in the absence of inositol and choline PMID:24558266
- PRP21: repressible, systematic mutation set, Opi- phenotype; overproduction and excretion of inositol in the absence of inositol and choline PMID:24558266
- AOS1: repressible, systematic mutation set, Opi- phenotype; overproduction and excretion of inositol in the absence of inositol and choline PMID:24558266
- GCD14: repressible, systematic mutation set, Opi- phenotype; overproduction and excretion of inositol in the absence of inositol and choline PMID:24558266
- SEC53: repressible, systematic mutation set, Opi- phenotype; overproduction and excretion of inositol in the absence of inositol and choline PMID:24558266
- VPS25: null, systematic mutation set, synthetic medium lacking inositol and choline, Opi- phenotype; overproduction and excretion of inositol in the absence of inositol and choline PMID:16582425
- MYO1: repressible, systematic mutation set, Opi- phenotype; overproduction and excretion of inositol in the absence of inositol and choline PMID:24558266
- PTA1: repressible, systematic mutation set, Opi- phenotype; overproduction and excretion of inositol in the absence of inositol and choline PMID:24558266
- CDC42: repressible, systematic mutation set, Opi- phenotype; overproduction and excretion of inositol in the absence of inositol and choline PMID:24558266
- POL5: repressible, systematic mutation set, Opi- phenotype; overproduction and excretion of inositol in the absence of inositol and choline PMID:24558266
- YNG2: repressible, systematic mutation set, Opi- phenotype; overproduction and excretion of inositol in the absence of inositol and choline PMID:24558266
- GCD2: repressible, systematic mutation set, Opi- phenotype; overproduction and excretion of inositol in the absence of inositol and choline PMID:24558266
- SEC11: repressible, systematic mutation set, Opi- phenotype; overproduction and excretion of inositol in the absence of inositol and choline PMID:24558266
- LCB1: repressible, systematic mutation set, Opi- phenotype; overproduction and excretion of inositol in the absence of inositol and choline PMID:24558266
- LCB2: repressible, systematic mutation set, Opi- phenotype; overproduction and excretion of inositol in the absence of inositol and choline PMID:24558266
- YGR190C: repressible, systematic mutation set, Opi- phenotype; overproduction and excretion of inositol in the absence of inositol and choline PMID:24558266
- VPS41: null, systematic mutation set, synthetic medium lacking inositol and choline, Opi- phenotype; overproduction and excretion of inositol in the absence of inositol and choline PMID:16582425
- MYO2: repressible, systematic mutation set, Opi- phenotype; overproduction and excretion of inositol in the absence of inositol and choline PMID:24558266
- CKS1: repressible, systematic mutation set, Opi- phenotype; overproduction and excretion of inositol in the absence of inositol and choline PMID:24558266
- RPT4: repressible, systematic mutation set, Opi- phenotype; overproduction and excretion of inositol in the absence of inositol and choline PMID:24558266
- TNA1: null, systematic mutation set, synthetic medium lacking inositol and choline, Opi- phenotype; overproduction and excretion of inositol in the absence of inositol and choline PMID:16582425
- NUP85: repressible, systematic mutation set, Opi- phenotype; overproduction and excretion of inositol in the absence of inositol and choline PMID:24558266
- OPI3: null, systematic mutation set, synthetic medium lacking inositol and choline, Opi- phenotype; overproduction and excretion of inositol in the absence of inositol and choline PMID:16582425
- ESA1: repressible, systematic mutation set, Opi- phenotype; overproduction and excretion of inositol in the absence of inositol and choline PMID:24558266
- TAF5: repressible, systematic mutation set, Opi- phenotype; overproduction and excretion of inositol in the absence of inositol and choline PMID:24558266
- DID4: null, systematic mutation set, synthetic medium lacking inositol and choline, Opi- phenotype; overproduction and excretion of inositol in the absence of inositol and choline PMID:16582425
- PEP8 (retromer subunit PEP8): null, systematic mutation set, synthetic medium lacking inositol and choline, Opi- phenotype; overproduction and excretion of inositol in the absence of inositol and choline PMID:16582425
- NAT2: repressible, systematic mutation set, Opi- phenotype; overproduction and excretion of inositol in the absence of inositol and choline PMID:24558266
- VPS16: null, systematic mutation set, synthetic medium lacking inositol and choline, Opi- phenotype; overproduction and excretion of inositol in the absence of inositol and choline PMID:16582425
- YPT6: null, systematic mutation set, synthetic medium lacking inositol and choline, Opi- phenotype; overproduction and excretion of inositol in the absence of inositol and choline PMID:16582425
- YPP1: repressible, systematic mutation set, Opi- phenotype; overproduction and excretion of inositol in the absence of inositol and choline PMID:24558266
- LST8: repressible, systematic mutation set, Opi- phenotype; overproduction and excretion of inositol in the absence of inositol and choline PMID:24558266
- MRPL38: null, systematic mutation set, synthetic medium lacking inositol and choline, Opi- phenotype; overproduction and excretion of inositol in the absence of inositol and choline PMID:16582425
- RRS1: repressible, systematic mutation set, Opi- phenotype; overproduction and excretion of inositol in the absence of inositol and choline PMID:24558266
- TPS1: null, systematic mutation set, synthetic medium lacking inositol and choline, Opi- phenotype; overproduction and excretion of inositol in the absence of inositol and choline PMID:16582425
- CDC8: repressible, systematic mutation set, Opi- phenotype; overproduction and excretion of inositol in the absence of inositol and choline PMID:24558266
- PIK1: repressible, systematic mutation set, Opi- phenotype; overproduction and excretion of inositol in the absence of inositol and choline PMID:24558266
- ALG9: null, systematic mutation set, synthetic medium lacking inositol and choline, Opi- phenotype; overproduction and excretion of inositol in the absence of inositol and choline PMID:16582425
- GPI12: repressible, systematic mutation set, Opi- phenotype; overproduction and excretion of inositol in the absence of inositol and choline PMID:24558266
- LIP2: null, systematic mutation set, synthetic medium lacking inositol and choline, Opi- phenotype; overproduction and excretion of inositol in the absence of inositol and choline PMID:16582425
- TIF35: repressible, systematic mutation set, Opi- phenotype; overproduction and excretion of inositol in the absence of inositol and choline PMID:24558266
- LEM3: null, systematic mutation set, synthetic medium lacking inositol and choline, Opi- phenotype; overproduction and excretion of inositol in the absence of inositol and choline PMID:16582425
- VPS9: null, systematic mutation set, synthetic medium lacking inositol and choline, Opi- phenotype; overproduction and excretion of inositol in the absence of inositol and choline PMID:16582425
- DEP1: null, systematic mutation set, synthetic medium lacking inositol and choline, Opi- phenotype; overproduction and excretion of inositol in the absence of inositol and choline PMID:16582425
- MED7: repressible, systematic mutation set, Opi- phenotype; overproduction and excretion of inositol in the absence of inositol and choline PMID:24558266
- SNF7: null, systematic mutation set, synthetic medium lacking inositol and choline, Opi- phenotype; overproduction and excretion of inositol in the absence of inositol and choline PMID:16582425
- VPS5: null, systematic mutation set, synthetic medium lacking inositol and choline, Opi- phenotype; overproduction and excretion of inositol in the absence of inositol and choline PMID:16582425
- RAS2: null, systematic mutation set, synthetic medium lacking inositol and choline, Opi- phenotype; overproduction and excretion of inositol in the absence of inositol and choline PMID:16582425
- NUP49 (FG-nucleoporin NUP49): repressible, systematic mutation set, Opi- phenotype; overproduction and excretion of inositol in the absence of inositol and choline PMID:24558266
- EAF3: null, classical genetics, synthetic medium lacking inositol and choline, Opi- phenotype; overproduction and excretion of inositol in the absence of inositol and choline PMID:16582425; null, systematic mutation set, synthetic medium lacking inositol and choline, Opi- phenotype; overproduction and excretion of inositol in the absence of inositol and choline PMID:16582425
- VPS13: null, systematic mutation set, synthetic medium lacking inositol and choline, Opi- phenotype; overproduction and excretion of inositol in the absence of inositol and choline PMID:16582425
- EAF5: null, classical genetics, synthetic medium lacking inositol and choline, Opi- phenotype; overproduction and excretion of inositol in the absence of inositol and choline PMID:16582425; null, systematic mutation set, synthetic medium lacking inositol and choline, Opi- phenotype; overproduction and excretion of inositol in the absence of inositol and choline PMID:16582425
- OPI10: null, systematic mutation set, synthetic medium lacking inositol and choline, Opi- phenotype; overproduction and excretion of inositol in the absence of inositol and choline PMID:16582425
- UME6: null, classical genetics, synthetic medium lacking inositol and choline, Opi- phenotype; overproduction and excretion of inositol in the absence of inositol and choline PMID:16582425; null, systematic mutation set, synthetic medium lacking inositol and choline, Opi- phenotype; overproduction and excretion of inositol in the absence of inositol and choline PMID:16582425
- LOA1: null, systematic mutation set, synthetic medium lacking inositol and choline, Opi- phenotype; overproduction and excretion of inositol in the absence of inositol and choline PMID:16582425
- UBC13: null, systematic mutation set, synthetic medium lacking inositol and choline, Opi- phenotype; overproduction and excretion of inositol in the absence of inositol and choline PMID:16582425
- SDA1: repressible, systematic mutation set, Opi- phenotype; overproduction and excretion of inositol in the absence of inositol and choline PMID:24558266
- CHO2: null, classical genetics, synthetic medium lacking phospholipid precursors, inositol is excreted extracellularly PMID:3066687; unspecified, classical genetics, synthetic medium lacking phospholipid precursors, inositol is excreted extracellularly PMID:3066687; null, systematic mutation set, synthetic medium lacking inositol and choline, Opi- phenotype; overproduction and excretion of inositol in the absence of inositol and choline PMID:16582425

Phenotype: chemical compound excretion: increased (inositol)
Parent terms: is a chemical compound excretion: increased
